# FRS-mediated FGFR1 signaling

Organism: Homo sapiens
Source: Harmonizome dataset Reactome Pathways 2024
Set type: pathway
Association: protein-pathway associations from curated pathways
Measurement: association by literature curation

Genes (23):
- FGF1 (fibroblast growth factor 1)
- FGF10 (fibroblast growth factor 10)
- FGF17 (fibroblast growth factor 17)
- FGF2 (fibroblast growth factor 2)
- FGF20 (fibroblast growth factor 20)
- FGF22 (fibroblast growth factor 22)
- FGF23 (fibroblast growth factor 23)
- FGF3 (fibroblast growth factor 3)
- FGF4 (fibroblast growth factor 4)
- FGF5 (fibroblast growth factor 5)
- FGF6 (fibroblast growth factor 6)
- FGF8 (fibroblast growth factor 8)
- FGF9 (fibroblast growth factor 9)
- FGFR1 (fibroblast growth factor receptor 1)
- FRS2 (fibroblast growth factor receptor substrate 2)
- FRS3 (fibroblast growth factor receptor substrate 3)
- GRB2 (growth factor receptor bound protein 2)
- HRAS (HRas proto-oncogene, GTPase)
- KL (klotho)
- KRAS (KRas proto-oncogene, GTPase)
- NRAS (NRAS proto-oncogene, GTPase)
- PTPN11 (protein tyrosine phosphatase non-receptor type 11)
- SOS1 (SOS Ras/Rac guanine nucleotide exchange factor 1)

Link: https://reactome.org/PathwayBrowser/#/R-HSA-5654693
